# integrin alphav-beta6 complex (GO:0034685)

Organism: Homo sapiens
Source: miEAA, GO Annotations indirect mature

microRNAs (12):
hsa-miR-376a-5p, hsa-miR-92b-3p, hsa-miR-4267, hsa-miR-4539, hsa-miR-32-5p, hsa-miR-192-5p, hsa-miR-335-5p, hsa-miR-196a-5p, hsa-miR-215-5p, hsa-miR-548c-3p, hsa-miR-142-3p, hsa-miR-218-5p
